Mta2 (metastasis-associated gene family, member 2) (part 3 of 4)
Mus musculus, TFLink, small- and large-scale evidence

Targets, continued:
Mms22l, Mmut, Mn1, Mnat1, Mnd1, Mndal, Mnmip1, Mns1, Mnt, Moap1, Mob1a, Mob1b, Mob2, Mob3a, Mob3b, Mob3c, Mob4, Mobp, Mocs1, Mocs2, Mocs3, Mogat1, Mogs, Mon1a, Mon1b,
Mon2, Morc1, Morc2a, Morc2b, Morc3, Morf4l1, Morf4l2, Morn1, Morn2, Morn4, Morn5, Mosmo, Mospd1, Mospd2, Mospd3, Mov10, Mpc1, Mpc2, Mpdu1, Mpdz, Mpg, Mphosph10, Mphosph6, Mphosph8, Mphosph9,
Mpi, Mplkip, Mpnd, Mpp1, Mpp3, Mpp4, Mpp7, Mpped2, Mprip, Mpst, Mpv17, Mpv17l, Mpv17l2, Mpz, Mpzl1, Mpzl2, Mpzl3, Mr1, Mras, Mrc2, Mre11a, Mreg, Mrfap1, Mrgbp, Mrgpra6,
Mrgpra9, Mrgpre, Mri1, Mrm1, Mrm2, Mrm3, Mrnip, Mro, Mroh1, Mroh5, Mroh8, Mrpl1, Mrpl10, Mrpl11, Mrpl12, Mrpl13, Mrpl14, Mrpl15, Mrpl16, Mrpl17, Mrpl18, Mrpl19, Mrpl2, Mrpl20, Mrpl21,
Mrpl22, Mrpl24, Mrpl27, Mrpl28, Mrpl3, Mrpl30, Mrpl32, Mrpl33, Mrpl34, Mrpl35, Mrpl36, Mrpl37, Mrpl38, Mrpl39, Mrpl4, Mrpl40, Mrpl41, Mrpl42, Mrpl43, Mrpl44, Mrpl45, Mrpl46, Mrpl48, Mrpl49, Mrpl50,
Mrpl51, Mrpl52, Mrpl53, Mrpl54, Mrpl55, Mrpl57, Mrpl58, Mrpl9, Mrps10, Mrps11, Mrps12, Mrps14, Mrps15, Mrps16, Mrps17, Mrps18a, Mrps18b, Mrps18c, Mrps2, Mrps21, Mrps22, Mrps23, Mrps24, Mrps25, Mrps26,
Mrps27, Mrps28, Mrps30, Mrps31, Mrps33, Mrps35, Mrps5, Mrps6, Mrps7, Mrps9, Mrrf, Mrs2, Mrtfa, Mrtfb, Mrto4, Ms4a4b, Ms4a4c, Ms4a6b, Ms4a7, Msantd1, Msantd2, Msantd3, Msc, Msh2, Msh3,
Msh4, Msh5, Msh6, Msi1, Msi2, Msl1, Msl2, Msl3, Msl3l2, Msmo1, Msn, Msrb1, Msrb2, Msrb3, Mst1r, Msto1, Msx1, Msx3, Mt1, Mt2, Mt3, Mta1, Mta2, Mta3, Mtarc2,
Mtbp, Mtch1, Mtch2, Mtcl1, Mtcl2, Mtcp1, Mtdh, Mterf1a, Mterf1b, Mterf2, Mterf3, Mterf4, Mtf1, Mtf2, Mtfmt, Mtfp1, Mtfr1, Mtfr1l, Mtfr2, Mtg1, Mtg2, Mthfd1, Mthfd1l, Mthfd2, Mthfd2l,
Mthfr, Mthfsd, Mthfsl, Mtif2, Mtif3, Mtln, Mtm1, Mtmr1, Mtmr10, Mtmr12, Mtmr14, Mtmr2, Mtmr3, Mtmr4, Mtmr6, Mtmr7, Mtmr9, Mtnap1, Mtnr1a, Mto1, Mtor, Mtpap, Mtpn, Mtr, Mtres1,
Mtrex, Mtrf1, Mtrf1l, Mtrr, Mtss1, Mtss2, Mttp, Mturn, Mtus1, Mtus2, Mtx1, Mtx2, Mtx3, Muc1, Muc20, Mul1, Mus81, Mustn1, Mutyh, Mvb12a, Mvb12b, Mvd, Mvk, Mx1, Mx2,
Mxd1, Mxd3, Mxd4, Mxi1, Mxra7, Mxra8, Myadm, Myadml2, Myb, Mybbp1a, Mybl2, Mybpc2, Myc, Mycbp, Mycbp2, Mycl, Mycn, Myd88, Mydgf, Myef2, Myg1, Myh10, Myh14, Myh7b, Myh9,
Myl10, Myl12a, Myl12b, Myl4, Myl6, Myl6b, Myl9, Mylip, Mylk3, Mylpf, Mymx, Mynn, Myo10, Myo15b, Myo18a, Myo19, Myo1b, Myo1c, Myo1d, Myo1e, Myo1f, Myo1g, Myo1h, Myo5a, Myo5b,
Myo6, Myo7a, Myo9a, Myo9b, Myof, Myorg, Mypop, Mysm1, Myzap, Mzf1, Mzt1, Mzt2, N4bp1, N4bp2, N4bp2l1, N4bp2l2, N4bp3, Naa10, Naa12, Naa15, Naa16, Naa20, Naa25, Naa30, Naa35,
Naa38, Naa40, Naa50, Naa60, Naaa, Nab1, Nab2, Nabp1, Nabp2, Naca, Nacc1, Nacc2, Nadk, Nadk2, Nadsyn1, Nae1, Naf1, Naga, Nagk, Naglu, Nagpa, Nags, Naip2, Naip6, Nampt,
Nanog, Nanos1, Nanos3, Nanp, Nans, Nap1l1, Nap1l4, Napa, Napb, Napepld, Napg, Naprt, Napsa, Narf, Nars1, Nars2, Nasp, Nat10, Nat2, Nat8f1, Nat8f4, Nat9, Natd1, Nav1, Nav2,
Nav3, Naxd, Naxe, Nbas, Nbdy, Nbea, Nbeal1, Nbeal2, Nbn, Nbr1, Ncald, Ncam1, Ncapd2, Ncapg, Ncapg2, Ncaph, Ncaph2, Ncbp1, Ncbp2, Ncbp2as2, Ncbp3, Ncdn, Nceh1, Ncf2, Ncf4,
Nck1, Nck2, Nckap1, Nckap1l, Nckap5, Nckap5l, Nckipsd, Ncln, Ncoa1, Ncoa2, Ncoa4, Ncoa5, Ncoa6, Ncoa7, Ncor2, Ncs1, Ncstn, Ndc1, Ndc80, Nde1, Ndel1, Ndfip1, Ndfip2, Ndnf, Ndor1,
Ndrg1, Ndrg2, Ndrg3, Ndrg4, Ndst3, Ndufa1, Ndufa10, Ndufa11, Ndufa12, Ndufa13, Ndufa2, Ndufa3, Ndufa5, Ndufa6, Ndufa7, Ndufa8, Ndufa9, Ndufab1, Ndufaf1, Ndufaf3, Ndufaf4, Ndufaf5, Ndufaf6, Ndufaf7, Ndufaf8,
Ndufb10, Ndufb11, Ndufb2, Ndufb3, Ndufb4, Ndufb5, Ndufb6, Ndufb7, Ndufb8, Ndufb9, Ndufc1, Ndufc2, Ndufs1, Ndufs2, Ndufs3, Ndufs4, Ndufs5, Ndufs6, Ndufs7, Ndufs8, Ndufv1, Ndufv2, Ndufv3, Nebl, Necab1,
Necab2, Necab3, Necap1, Necap2, Nectin1, Nectin2, Nectin3, Nedd1, Nedd4, Nedd4l, Nedd8, Nedd9, Nefl, Nefm, Negr1, Neil1, Neil2, Neil3, Nek1, Nek11, Nek2, Nek3, Nek4, Nek6, Nek7,
Nek9, Nelfa, Nelfb, Nelfcd, Nelfe, Nell2, Nemf, Nemp1, Nemp2, Nenf, Nes, Net1, Neu1, Neu3, Neurl1a, Neurl1b, Neurl2, Neurl3, Neurl4, Nexn, Nf1, Nf2, Nfam1, Nfasc, Nfat5,
Nfatc2, Nfatc2ip, Nfatc3, Nfe2l1, Nfe2l2, Nfe2l3, Nfia, Nfib, Nfic, Nfil3, Nfix, Nfkb1, Nfkb2, Nfkbia, Nfkbib, Nfkbid, Nfkbie, Nfkbil1, Nfkbiz, Nfrkb, Nfs1, Nfu1, Nfx1, Nfxl1, Nfya,
Nfyb, Nfyc, Ngdn, Ngef, Ngly1, Ngrn, Nhej1, Nherf1, Nhlrc1, Nhlrc2, Nhlrc3, Nhp2, Nhsl1, Niban2, Niban3, Nicn1, Nicol1, Nid2, Nif3l1, Nifk, Nin, Ninj1, Ninj2, Ninl, Nip7,
Nipa1, Nipa2, Nipal1, Nipal2, Nipal3, Nipbl, Nipsnap1, Nipsnap2, Nipsnap3b, Nisch, Nit1, Nit2, Nkap, Nkapd1, Nkapl, Nkd1, Nkd2, Nkg7, Nkiras1, Nkiras2, Nkrf, Nktr, Nkx1-1, Nkx1-2, Nkx2-2,
Nle1, Nlgn2, Nlk, Nln, Nlrc3, Nlrc4, Nlrp1a, Nlrp1b, Nlrp3, Nlrx1, Nmbr, Nmd3, Nme1, Nme2, Nme3, Nme4, Nme5, Nme6, Nme7, Nmi, Nmnat1, Nmnat2, Nmnat3, Nmral1, Nmrk1,
Nmt1, Nmt2, Nnmt, Nnt, Noa1, Noazfp, Nob1, Noc2l, Noc3l, Noc4l, Noct, Nod1, Nod2, Nodal, Nol10, Nol11, Nol12, Nol3, Nol4l, Nol6, Nol7, Nol8, Nol9, Nolc1, Nom1,
Nomo1, Nono, Nop10, Nop14, Nop16, Nop2, Nop53, Nop56, Nop58, Nop9, Nopchap1, Nos1ap, Nosip, Notch1, Notch3, Notum, Nova1, Nox4, Noxo1, Npas1, Npas2, Npat, Npc1, Npc2, Npcd,
Npdc1, Npepl1, Npepps, Npff, Npffr1, Nphp1, Nphp3, Nphp4, Npl, Nploc4, Npm1, Npm3, Npnt, Npr1, Npr3, Nprl2, Nprl3, Nptn, Nptx2, Nptxr, Nqo1, Nqo2, Nr1d1, Nr1d2, Nr1h2,
Nr1h3, Nr2c1, Nr2c2, Nr2c2ap, Nr2f1, Nr2f6, Nr3c2, Nr4a1, Nr4a2, Nr4a3, Nr5a1, Nr5a2, Nr6a1, Nradd, Nras, Nrbf2, Nrbp1, Nrdc, Nrde2, Nrep, Nrf1, Nrg2, Nrg4, Nrgn, Nrip1,
Nrm, Nrn1, Nrp1, Nrp2, Nrros, Nrtn, Nrxn2, Nsa2, Nsd1, Nsd2, Nsd3, Nsdhl, Nsf, Nsfl1c, Nsg1, Nsg2, Nsl1, Nsmaf, Nsmce1, Nsmce2, Nsmce3, Nsmce4a, Nsmf, Nsrp1, Nsun2,
Nsun3, Nsun4, Nsun5, Nsun6, Nsun7, Nt5c, Nt5c2, Nt5c3, Nt5c3b, Nt5dc1, Nt5dc3, Nt5e, Nt5m, Ntan1, Ntaq1, Nthl1, Ntmt1, Ntn1, Ntn3, Ntn4, Ntn5, Ntng1, Ntng2, Ntpcr, Ntrk1,
Ntrk3, Nuak1, Nuak2, Nub1, Nubp1, Nubp2, Nubpl, Nucb1, Nucb2, Nucks1, Nucleolin, Nudc, Nudcd1, Nudcd2, Nudcd3, Nudt1, Nudt12, Nudt13, Nudt14, Nudt16, Nudt16l1, Nudt17, Nudt18, Nudt19, Nudt2,
Nudt21, Nudt22, Nudt3, Nudt4, Nudt5, Nudt6, Nudt7, Nudt8, Nudt9, Nuf2, Nufip1, Nufip2, Nuggc, Numb, Numbl, Nup107, Nup133, Nup153, Nup155, Nup188, Nup205, Nup210, Nup214, Nup35, Nup37,
Nup42, Nup43, Nup50, Nup54, Nup58, Nup85, Nup93, Nupr1, Nupr2, Nus1, Nusap1, Nutf2, Nutm1, Nvl, Nwd1, Nxf1, Nxn, Nxpe3, Nxph1, Nxph3, Nxph4, Nxt1, Nxt2, Nyap1, Oacyl,
Oaf, Oard1, Oas1b, Oas1c, Oas1g, Oas2, Oas3, Oasl2, Oat, Oaz1, Oaz2, Obi1, Obsl1, Ocel1, Ociad1, Ocln, Ocrl, Ocstamp, Odad1, Odad3, Odad4, Odc1, Odf2, Odf2l, Odr4,
Ofcc1, Ofd1, Oga, Ogdh, Ogdhl, Ogfod1, Ogfod2, Ogfod3, Ogfr, Ogfrl1, Ogg1, Ogn, Ogt, Oip5, Oit3, Ola1, Olfm1, Olfm3, Olfml2a, Olfml2b, Olfml3, Olig1, Olig3, Oma1, Omd,
Onecut2, Onecut3, Opa1, Opa3, Oplah, Opn3, Oprd1, Optn, Or10aa1, Or10p22, Or12j3, Or13a18, Or2v2, Or2y11, Or2y6, Or5m13, Or6c2b, Orai1, Orai2, Orai3, Orc1, Orc2, Orc3, Orc4, Orc5,
Orc6, Orm2, Orm3, Ormdl1, Ormdl2, Ormdl3, Os9, Osbp, Osbp2, Osbpl10, Osbpl11, Osbpl1a, Osbpl2, Osbpl3, Osbpl5, Osbpl6, Osbpl7, Osbpl8, Osbpl9, Oscp1, Oser1, Osgepl1, Osgin1, Osgin2, Osmr,
Osr2, Ost4, Ostc, Ostf1, Ostm1, Otop2, Otos, Otub1, Otub2, Otud1, Otud3, Otud4, Otud5, Otud6b, Otud7b, Otulin, Otulinl, Otx1, Ovca2, Ovol2, Oxa1l, Oxct1, Oxld1, Oxnad1, Oxr1,
Oxsm, Oxsr1, P2rx1, P2rx3, P2rx4, P2rx5, P2rx7, P2ry1, P2ry10, P2ry14, P2ry2, P3h1, P3h4, P4ha1, P4ha2, P4ha3, P4hb, P4htm, Pa2g4, Pabir1, Pabir2, Pabpc1, Pabpc1l, Pabpc4, Pabpn1,
Pacc1, Pacrg, Pacrgl, Pacs1, Pacs2, Pacsin1, Pacsin2, Pacsin3, Padi2, Padi3, Padi4, Padi6, Paf1, Pafah1b1, Pafah1b2, Pafah1b3, Pafah2, Pag1, Pagr1a, Pagr1b, Paics, Paip1, Paip2, Paip2b, Pak1,
Pak1ip1, Pak2, Pak4, Pak6, Pakap, Palb2, Pald1, Palld, Palm, Pals1, Pals2, Pam, Pam16, Pan2, Pan3, Pank1, Pank2, Pank3, Panx1, Panx2, Paox, Papln, Papola, Papolg, Papss1,
Paqr3, Paqr4, Paqr5, Paqr6, Paqr7, Paqr8, Pard3, Pard3b, Pard6a, Pard6b, Pard6g, Parg, Park7, Parl, Parm1, Parn, Parp10, Parp11, Parp14, Parp16, Parp2, Parp3, Parp4, Parp6, Parp8,
Parp9, Parpbp, Pars2, Parva, Parvb, Parvg, Pask, Pate2, Patj, Patl1, Patz1, Pax5, Pax6, Pax9, Paxbp1, Paxip1, Paxx, Pbdc1, Pbk, Pbld1, Pbld2, Pbrm1, Pbx1, Pbx2, Pbx3,
Pbx4, Pbxip1, Pcbd1, Pcbd2, Pcbp1, Pcbp2, Pcbp3, Pcbp4, Pcca, Pccb, Pcdh1, Pcdh12, Pcdh17, Pcdh19, Pcdh7, Pcdh9, Pcdhb16, Pcdhgc3, Pcdhgc4, Pced1a, Pced1b, Pcf11, Pcgf1, Pcgf2, Pcgf3,
Pcgf5, Pcgf6, Pcid2, Pcif1, Pck2, Pclaf, Pcm1, Pcmt1, Pcmtd1, Pcmtd2, Pcna, Pcnp, Pcnt, Pcnx1, Pcnx3, Pcnx4, Pcolce, Pcsk4, Pcsk5, Pcsk6, Pcsk7, Pctp, Pcx, Pcyox1, Pcyox1l,
Pcyt1a, Pcyt1b, Pcyt2, Pdap1, Pdcd1, Pdcd10, Pdcd11, Pdcd2, Pdcd2l, Pdcd4, Pdcd5, Pdcd6, Pdcd6ip, Pdcd7, Pdcl, Pdcl3, Pde10a, Pde11a, Pde12, Pde1b, Pde3b, Pde4a, Pde4b, Pde4d, Pde4dip,
Pde5a, Pde6c, Pde6d, Pde7a, Pde7b, Pde8a, Pde8b, Pdf, Pdgfa, Pdgfb, Pdgfc, Pdgfra, Pdgfrl, Pdha1, Pdhb, Pdhx, Pdia3, Pdia4, Pdia5, Pdia6, Pdik1l, Pdk1, Pdk2, Pdk3, Pdk4,
Pdlim1, Pdlim2, Pdlim4, Pdlim5, Pdlim7, Pdp1, Pdp2, Pdpk1, Pdpr, Pdrg1, Pds5a, Pds5b, Pdss1, Pdss2, Pdxdc1, Pdxk, Pdxp, Pdzd11, Pdzd2, Pdzd4, Pdzd7, Pdzd8, Pdzd9, Pdzrn3, Peak1,
Pear1, Pebp1, Pecam1, Pecr, Peds1, Pef1, Peg12, Peli1, Peli2, Peli3, Pelo, Pelp1, Pemt, Pepd, Pepf, Per1, Per2, Per3, Perp, Pes1, Pet100, Pet117, Pex1, Pex10, Pex11a,
Pex11b, Pex11g, Pex12, Pex13, Pex14, Pex16, Pex19, Pex26, Pex3, Pex5, Pex5l, Pex6, Pex7, Pfas, Pfdn1, Pfdn2, Pfdn4, Pfdn5, Pfdn6, Pfkfb1, Pfkfb2, Pfkfb3, Pfkfb4, Pfkl, Pfkm,
Pfkp, Pfn1, Pfn2, Pfn4, Pgam1, Pgam5, Pgap1, Pgap2, Pgap3, Pgap4, Pgbd1, Pgbd5, Pgd, Pgf, Pgghg, Pggt1b, Pgk1, Pgls, Pglyrp2, Pgm2, Pgm2l1, Pgm3, Pgp, Pgpep1, Pgpep1l,
Pgrmc1, Pgrmc2, Pgs1, Phactr2, Phactr3, Phactr4, Phax, Phb1, Phb2, Phc2, Phc3, Pheta1, Pheta2, Phf1, Phf12, Phf13, Phf14, Phf19, Phf2, Phf20, Phf20l1, Phf21a, Phf21b, Phf23, Phf24,
Phf3, Phf5a, Phf6, Phf7, Phf8, Phgdh, Phip, Phka1, Phka2, Phkb, Phkg1, Phkg2, Phlda1, Phlda2, Phlda3, Phldb1, Phldb2, Phldb3, Phlpp1, Phlpp2, Phospho1, Phospho2, Phpt1, Phrf1, Phtf1,
Phtf2, Phxr2, Phyh, Phyhd1, Phyhipl, Phykpl, Pi15, Pi4k2a, Pi4ka, Pi4kb, Pianp, Pias1, Pias2, Pias3, Pias4, Picalm, Pick1, Pid1, Pidd1, Pierce2, Piezo1, Pif1, Piga, Pigb, Pigc,
Pigf, Pigg, Pigh, Pigk, Pigl, Pigm, Pigo, Pigp, Pigq, Pigs, Pigt, Pigu, Pigv, Pigw, Pigx, Pigyl, Pigz, Pih1d1, Pih1d2, Pik3ap1, Pik3c2a, Pik3c3, Pik3ca, Pik3cb, Pik3cd,
Pik3cg, Pik3ip1, Pik3r1, Pik3r2, Pik3r3, Pik3r4, Pik3r6, Pikfyve, Pim2, Pim3, Pin1, Pin4, Pink1, Pinlyp, Pinx1, Pip4k2a, Pip4k2b, Pip4k2c, Pip4p1, Pip4p2, Pip5k1a, Pip5k1b, Pip5k1c, Pip5kl1, Pipox,
Pir, Pisd, Pithd1, Pitpna, Pitpnb, Pitpnc1, Pitpnm1, Pitpnm2, Pitpnm3, Pitrm1, Pitx2, Pitx3, Pja1, Pja2, Pjvk, Pkd1, Pkd2, Pkd2l2, Pkdcc, Pkdrej, Pkia, Pkig, Pkm, Pkmyt1, Pkn1,
Pkn2, Pkn3, Pknox1, Pknox2, Pkp2, Pkp3, Pkp4, Pla1a, Pla2g12a, Pla2g15, Pla2g2c, Pla2g4a, Pla2g6, Plaa, Plaat3, Plaat5, Plac8, Plag1, Plagl1, Plagl2, Plat, Plau, Plbd2, Plcb1, Plcb2,
Plcb4, Plcd1, Plcd3, Plce1, Plcg1, Plcg2, Plch1, Plcl1, Plcl2, Plcxd1, Plcxd2, Pld1, Pld2, Pld3, Pld4, Plec, Plekha1, Plekha2, Plekha3, Plekha4, Plekha5, Plekha6, Plekha7, Plekha8, Plekhb1,
Plekhb2, Plekhd1, Plekhf1, Plekhf2, Plekhg1, Plekhg2, Plekhg3, Plekhg4, Plekhg5, Plekhh1, Plekhh3, Plekhj1, Plekhm1, Plekhm2, Plekhm3, Plekho1, Plekho2, Plgrkt, Plin2, Plin3, Plin4, Plin5, Plk1, Plk2, Plk3,
Plk4, Plk5, Pllp, Plod1, Plod2, Plod3, Plp2, Plpbp, Plpp1, Plpp3, Plpp5, Plpp6, Plppr2, Plppr3, Plppr4, Plrg1, Pls1, Plscr1, Plscr2, Plscr3, Pltp, Plvap, Plxdc1, Plxdc2, Plxna2,
Plxna3, Plxna4, Plxnb1, Plxnb2, Plxnb3, Plxnc1, Plxnd1, Pm20d2, Pmaip1, Pmel, Pmepa1, Pmf1, Pml, Pmm1, Pmm2, Pmp22, Pmpca, Pmpcb, Pms1, Pms2, Pnisr, Pnkd, Pnkp, Pnldc1, Pnma2,
Pnma8b, Pnn, Pno1, Pnp, Pnpla2, Pnpla3, Pnpla6, Pnpla7, Pnpla8, Pnpo, Pnpt1, Pnrc1, Pnrc2, Poc1a, Poc1b, Poc5, Podn, Podnl1, Podxl2, Pofut1, Pofut2, Pofut4, Pogk, Poglut1, Poglut2,
Pogz, Pola1, Pola2, Polb, Pold1, Pold2, Pold3, Pold4, Poldip2, Poldip3, Pole, Pole2, Pole3, Pole4, Polg, Polg2, Polh, Poli, Polk, Poll, Polm, Poln, Polq, Polr1a, Polr1b,
Polr1c, Polr1d, Polr1e, Polr1f, Polr1g, Polr1h, Polr1has, Polr2a, Polr2b, Polr2c, Polr2d, Polr2e, Polr2f, Polr2g, Polr2h, Polr2i, Polr2j, Polr2k, Polr2l, Polr2m, Polr3a, Polr3b, Polr3c, Polr3d, Polr3e,
Polr3f, Polr3g, Polr3gl, Polr3h, Polr3k, Polrmt, Pom121, Pom121l2, Pomgnt1, Pomgnt2, Pomk, Pomp, Pomt1, Pomt2, Pon2, Pon3, Pop1, Pop4, Pop5, Pop7, Popdc1, Por, Porcn, Pot1a, Pot1b,
Pou2af1, Pou2af3, Pou2f1, Pou2f2, Pou3f3, Pou4f1, Pou4f3, Pou5f1, Pou6f1, Ppa1, Ppa2, Ppan, Ppara, Ppard, Ppargc1b, Ppat, Ppcdc, Ppcs, Ppdpf, Ppfia1, Ppfia3, Ppfia4, Ppfibp1, Ppfibp2, Pphln1,
Ppia, Ppib, Ppic, Ppid, Ppie, Ppif, Ppig, Ppih, Ppil1, Ppil2, Ppil3, Ppil4, Ppil6, Ppip5k1, Ppl, Ppm1a, Ppm1b, Ppm1d, Ppm1e, Ppm1f, Ppm1g, Ppm1h, Ppm1j, Ppm1k, Ppm1l,
Ppme1, Ppox, Ppp1ca, Ppp1cb, Ppp1cc, Ppp1r10, Ppp1r11, Ppp1r12a, Ppp1r12b, Ppp1r12c, Ppp1r13b, Ppp1r13l, Ppp1r14a, Ppp1r14b, Ppp1r14d, Ppp1r15a, Ppp1r15b, Ppp1r16a, Ppp1r16b, Ppp1r18, Ppp1r1a, Ppp1r2, Ppp1r21, Ppp1r26, Ppp1r35,
Ppp1r36dn, Ppp1r37, Ppp1r3c, Ppp1r3d, Ppp1r3e, Ppp1r3f, Ppp1r7, Ppp1r8, Ppp1r9a, Ppp1r9b, Ppp2ca, Ppp2cb, Ppp2r1a, Ppp2r1b, Ppp2r2c, Ppp2r2d, Ppp2r3a, Ppp2r3c, Ppp2r3d, Ppp2r5a, Ppp2r5b, Ppp2r5c, Ppp2r5d, Ppp2r5e, Ppp3ca,
Ppp3cb, Ppp3cc, Ppp3r1, Ppp4c, Ppp4r1, Ppp4r2, Ppp4r3a, Ppp4r3b, Ppp4r4, Ppp5c, Ppp6c, Ppp6r1, Ppp6r3, Pprc1, Ppt1, Ppt2, Pptc7, Ppwd1, Pradc1, Praf2, Prag1, Pramel12, Prc1, Prcc, Prcp,
Prdm1, Prdm10, Prdm11, Prdm13, Prdm14, Prdm15, Prdm16, Prdm4, Prdm5, Prdm9, Prdx1, Prdx2, Prdx3, Prdx4, Prdx5, Prdx6, Preb, Prelid1, Prelid2, Prelid3a, Prelid3b, Prep, Prepl, Prex1, Prex2,
Prf1, Prickle1, Prickle2, Prickle4, Prim1, Prim2, Prima1, Primpol, Prkaa1, Prkaa2, Prkab1, Prkab2, Prkaca, Prkacb, Prkag1, Prkag2, Prkag3, Prkar1a, Prkar1b, Prkar2a, Prkar2b, Prkca, Prkcb, Prkcd, Prkce,
Prkch, Prkci, Prkcq, Prkcsh, Prkcz, Prkd2, Prkd3, Prkdc, Prkg2, Prkn, Prkra, Prkrip1, Prkx, Prmt2, Prmt3, Prmt5, Prmt6, Prmt7, Prmt8, Prmt9, Prn, Prnd, Prnp, Procr, Prodh,
Prok2, Prorp, Prorsd1, Proser1, Proser2, Prox1, Prox2, Prpf18, Prpf19, Prpf3, Prpf31, Prpf38a, Prpf38b, Prpf39, Prpf4, Prpf40a, Prpf40b, Prpf4b, Prpf6, Prpf8, Prps1, Prps1l3, Prpsap1, Prpsap2, Prr11,
Prr13, Prr14, Prr14l, Prr16, Prr3, Prr36, Prr5, Prr7, Prrc1, Prrc2a, Prrc2b, Prrc2c, Prrg1, Prrg2, Prrg4, Prrt1, Prrt1b, Prrt2, Prrt3, Prrx2, Prss16, Prss32, Prss36, Prss38, Prss43,
Prss48, Prss57, Prtn3, Prune2, Prx, Prxl2b, Prxl2c, Psap, Psat1, Psd, Psd3, Psd4, Psen1, Psen2, Psenen, Psip1, Pskh1, Psma1, Psma2, Psma3, Psma4, Psma6, Psma7, Psmb1, Psmb2,
Psmb3, Psmb4, Psmb5, Psmb6, Psmb7, Psmb8, Psmb9, Psmc1, Psmc2, Psmc3, Psmc3ip, Psmc4, Psmc6, Psmd1, Psmd10, Psmd11, Psmd12, Psmd13, Psmd14, Psmd2, Psmd3, Psmd4, Psmd5, Psmd6, Psmd7,
Psmd8, Psmd9, Psme1, Psme2, Psme3, Psme3ip1, Psme4, Psmf1, Psmg1, Psmg2, Psmg3, Psmg4, Pspc1, Psph, Pstk, Pstpip1, Ptafr, Ptbp1, Ptbp2, Ptbp3, Ptcd1, Ptcd2, Ptcd3, Ptch1, Ptch2,
Ptcra, Ptdss1, Ptdss2, Pten, Pter, Ptf1a, Ptger3, Ptger4, Ptges, Ptges2, Ptges3, Ptges3l, Ptgfr, Ptgfrn, Ptgir, Ptgr2, Ptgr3, Ptgs1, Ptgs2, Pth1r, Ptk2, Ptk2b, Ptk7, Ptma, Ptms,
Ptn, Ptov1, Ptp4a1, Ptp4a2, Ptp4a3, Ptpa, Ptpdc1, Ptpn1, Ptpn11, Ptpn12, Ptpn13, Ptpn14, Ptpn18, Ptpn2, Ptpn21, Ptpn22, Ptpn23, Ptpn3, Ptpn4, Ptpn6, Ptpn7, Ptpn9, Ptpra, Ptprc, Ptprcap,
Ptpre, Ptprg, Ptprj, Ptprk, Ptprm, Ptprn2, Ptprs, Ptpru, Ptprz1, Ptrh1, Ptrh2, Ptrhd1, Pts, Pttg1, Pttg1ip, Puf60, Pum1, Pum2, Pum3, Pura, Purb, Purg, Pus1, Pus10, Pus3,
Pus7, Pus7l, Pusl1, Pvr, Pwp1, Pwp2, Pwwp2a, Pwwp2b, Pwwp3a, Pxdc1, Pxk, Pxmp2, Pxmp4, Pxn, Pxylp1, Pycard, Pycr1, Pycr2, Pycr3, Pygb, Pygl, Pygm, Pygo1, Pygo2, Pym1,
Pyroxd1, Pyroxd2, Qars1, Qdpr, Qki, Qng1, Qpctl, Qrfp, Qrich1, Qrsl1, Qser1, Qsox1, Qsox2, Qtgal, Qtman, Qtrt1, Qtrt2, R3hcc1, R3hcc1l, R3hdm1, R3hdm2, Rab10, Rab11a, Rab11b, Rab11fip1,
Rab11fip2, Rab11fip3, Rab11fip4, Rab11fip5, Rab12, Rab13, Rab14, Rab15, Rab18, Rab1a, Rab1b, Rab20, Rab21, Rab22a, Rab23, Rab24, Rab25, Rab26, Rab27a, Rab28, Rab29, Rab2a, Rab2b, Rab30, Rab31,
Rab32, Rab33b, Rab34, Rab35, Rab36, Rab37, Rab39a, Rab3a, Rab3b, Rab3c, Rab3d, Rab3gap1, Rab3gap2, Rab3il1, Rab3ip, Rab40b, Rab40c, Rab43, Rab44, Rab4a, Rab4b, Rab5a, Rab5b, Rab5c, Rab5if,
Rab6a, Rab6b, Rab7, Rab8a, Rab8b, Rab9, Rabac1, Rabep1, Rabep2, Rabepk, Rabgap1, Rabgap1l, Rabgef1, Rabggta, Rabggtb, Rabif, Rabl2, Rabl3, Rabl6, Rac1, Rac2, Rac3, Racgap1, Rack1, Rad1,
Rad17, Rad18, Rad21, Rad23a, Rad23b, Rad50, Rad51, Rad51ap1, Rad51b, Rad51c, Rad51d, Rad52, Rad54b, Rad54l, Rad54l2, Rad9a, Rad9b, Radil, Rae1, Raet1e, Raf1, Rag1, Rag2, Rai1, Rai14,
Rala, Ralb, Ralbp1, Ralgapa1, Ralgapa2, Ralgapb, Ralgds, Ralgps1, Ralgps2, Raly, Ramac, Ramacl, Ramp1, Ramp2, Ran, Ranbp1, Ranbp10, Ranbp17, Ranbp2, Ranbp3, Ranbp6, Ranbp9, Rangap1, Rap1a, Rap1b,
Rap1gap, Rap1gds1, Rap2a, Rap2c, Rapgef1, Rapgef2, Rapgef3, Rapgef4, Rapgef6, Rapgefl1, Raph1, Rapsn, Rara, Rarb, Rarg, Rarres2, Rars1, Rars2, Rasa1, Rasa2, Rasa3, Rasa4, Rasal1, Rasal2, Rasal3,
Rasd1, Rasd2, Rasef, Rasgef1b, Rasgef1c, Rasgrf2, Rasgrp1, Rasgrp2, Rasgrp3, Rasgrp4, Rasl10a, Rasl11a, Rasl11b, Rasl12, Rasl2-9, Rassf1, Rassf2, Rassf3, Rassf5, Rassf7, Rassf8, Raver1, Raver2, Rb1, Rb1cc1,
Rbak, Rbbp4, Rbbp5, Rbbp6, Rbbp7, Rbbp8, Rbbp9, Rbck1, Rbfa, Rbfox2, Rbfox3, Rbis, Rbks, Rbl1, Rbl2, Rbm10, Rbm12, Rbm12b1, Rbm12b2, Rbm14, Rbm15, Rbm15b, Rbm17, Rbm18, Rbm19,
Rbm20, Rbm22, Rbm24, Rbm25, Rbm26, Rbm27, Rbm3, Rbm33, Rbm34, Rbm38, Rbm39, Rbm4, Rbm41, Rbm42, Rbm43, Rbm44, Rbm45, Rbm48, Rbm4b, Rbm5, Rbm6, Rbm7, Rbm8a, Rbms1, Rbms2,
Rbmx, Rbmx2, Rbmxl1, Rbmxl2, Rbpj, Rbpms, Rbpms2, Rbsn, Rbx1, Rc3h1, Rc3h2, Rcan1, Rcan2, Rcan3, Rcbtb1, Rcbtb2, Rcc1, Rcc1l, Rcc2, Rccd1, Rce1, Rchy1, Rcl1, Rcn1, Rcn2,
Rcn3, Rcor1, Rcor2, Rcor3, Rcsd1, Rdh10, Rdh11, Rdh12, Rdh13, Rdh14, Rdh5, Rdm1, Rdx, Reck, Recql, Recql4, Recql5, Reep3, Reep4, Reep5, Reep6, Rela, Relb, Rell1, Rell2,
Reln, Relt, Rem2, Rep15, Repin1, Reps1, Rer1, Rere, Rerg, Resf1, Rest, Retreg1, Retreg2, Retreg3, Retsat, Rev1, Rev3l, Rex1bd, Rexo1, Rexo2, Rexo4, Rexo5, Rfc1, Rfc2, Rfc3,
Rfc4, Rfc5, Rfesd, Rffl, Rfk, Rflnb, Rfng, Rft1, Rftn1, Rfwd3, Rfx1, Rfx2, Rfx3, Rfx4, Rfx5, Rfx7, Rfx8, Rfxank, Rfxap, Rgcc, Rgl1, Rgl2, Rgma, Rgmb, Rgp1,
Rgs1, Rgs10, Rgs12, Rgs14, Rgs17, Rgs18, Rgs19, Rgs2, Rgs22, Rgs3, Rgs6, Rgs7, Rgs9, Rgs9bp, Rhbdd1, Rhbdd2, Rhbdd3, Rhbdf1, Rhbdf2, Rhbdl3, Rhd, Rheb, Rhebl1, Rhno1, Rhoa,
Rhob, Rhobtb1, Rhobtb2, Rhoc, Rhod, Rhof, Rhog, Rhoh, Rhoq, Rhot1, Rhot2, Rhou, Rhov, Rhpn1, Rhpn2, Ribc1, Ric1, Ric8a, Ric8b, Rictor, Rida, Rif1, Rigi, Rilpl1, Rilpl2,
Rimbp2, Rimkla, Rimklb, Rims3, Rin1, Rin2, Rin3, Ring1, Rinl, Rint1, Riok1, Riok2, Riok3, Riox1, Riox2, Ripk1, Ripk2, Ripk3, Ripk4, Ripor1, Ripor2, Ripply1, Ripply2, Ripply3, Rit1,
Rita1, Rlim, Rln1, Rmc1, Rmdn1, Rmdn3, Rmi1, Rmi2, Rmnd1, Rmnd5a, Rmnd5b, Rmp64, Rnase4, Rnase6, Rnaseh1, Rnaseh2a, Rnaseh2b, Rnaseh2c, Rnasek, Rnasel, Rnd1, Rnd2, Rnd3, Rnf10, Rnf103,
Rnf11, Rnf111, Rnf113a1, Rnf113a2, Rnf114, Rnf115, Rnf121, Rnf122, Rnf123, Rnf125, Rnf126, Rnf128, Rnf13, Rnf130, Rnf135, Rnf138, Rnf139, Rnf14, Rnf141, Rnf144a, Rnf144b, Rnf145, Rnf146, Rnf149, Rnf150,
Rnf152, Rnf157, Rnf166, Rnf167, Rnf168, Rnf169, Rnf170, Rnf181, Rnf182, Rnf185, Rnf187, Rnf19a, Rnf19b, Rnf2, Rnf20, Rnf207, Rnf208, Rnf213, Rnf214, Rnf215, Rnf216, Rnf217, Rnf220, Rnf225, Rnf227,
Rnf24, Rnf25, Rnf26, Rnf31, Rnf32, Rnf34, Rnf38, Rnf39, Rnf4, Rnf40, Rnf41, Rnf43, Rnf44, Rnf5, Rnf6, Rnf7, Rnf8, Rnft1, Rnft2, Rngtt, Rnh1, Rnls, Rnmt, Rnpc3, Rnpep,
Rnpepl1, Rnps1, Ro60, Robo3, Rock1, Rock2, Rogdi, Rom1, Romo1, Ropn1l, Ror1, Ror2, Rora, Rorc, Rp2, Rp9, Rpa1, Rpa3, Rpap1, Rpap2, Rpap3, Rpe, Rpf1, Rpf2, Rpgr,
Rpgrip1, Rpgrip1l, Rph3a, Rph3al, Rpia, Rpl10a, Rpl11, Rpl12, Rpl13, Rpl13a, Rpl14, Rpl15, Rpl17, Rpl18, Rpl18a, Rpl19, Rpl21, Rpl22, Rpl22l1, Rpl23, Rpl23a, Rpl24, Rpl26, Rpl27, Rpl27a,
Rpl28, Rpl29, Rpl3, Rpl30, Rpl31, Rpl32, Rpl34, Rpl35, Rpl35a, Rpl36, Rpl36-ps4, Rpl36a, Rpl37, Rpl37a, Rpl38, Rpl39, Rpl4, Rpl41, Rpl5, Rpl6, Rpl7, Rpl7a, Rpl7l1, Rpl8, Rpl9,
Rplp0, Rplp1, Rplp2, Rpn1, Rpn2, Rpp14, Rpp21, Rpp25l, Rpp30, Rpp38, Rpp40, Rprd1a, Rprd1b, Rprd2, Rprml, Rps10, Rps11, Rps12, Rps13, Rps14, Rps15, Rps15a, Rps16, Rps17, Rps18,
Rps19, Rps19bp1, Rps2, Rps20, Rps21, Rps23, Rps23rg1, Rps24, Rps25, Rps26, Rps27, Rps27a, Rps27l, Rps28, Rps29, Rps3, Rps3a1, Rps4x, Rps5, Rps6, Rps6ka1, Rps6ka2, Rps6ka3, Rps6ka4, Rps6ka5,
Rps6kb1, Rps6kb2, Rps6kc1, Rps6kl1, Rps7, Rps8, Rps9, Rpsa, Rptor, Rpusd1, Rpusd2, Rpusd3, Rpusd4, Rraga, Rragb, Rragc, Rragd, Rras, Rras2, Rrbp1, Rreb1, Rrm1, Rrm2, Rrm2b, Rrn3,
Rrp1, Rrp12, Rrp15, Rrp1b, Rrp36, Rrp7a, Rrp8, Rrp9, Rrs1, Rsad1, Rsad2, Rsbn1, Rsbn1l, Rsf1, Rsl1, Rsl1d1, Rsl24d1, Rsph3a, Rsph3b, Rsph9, Rspo2, Rspry1, Rsrc1, Rsrc2, Rsrp1,
Rsu1, Rtca, Rtcb, Rtel1, Rtf1, Rtf2, Rtkn2, Rtl6, Rtl8b, Rtn1, Rtn2, Rtn3, Rtn4, Rtn4ip1, Rtn4r, Rtn4rl1, Rtn4rl2, Rtp4, Rtraf, Rttn, Rubcn, Rubcnl, Rufy1, Rufy2, Rufy3,
Rufy4, Rundc1, Rundc3a, Rundc3b, Runx1t1, Runx2, Runx3, Rusc1, Rusc2, Rusf1, Ruvbl1, Ruvbl2, Rwdd1, Rwdd2a, Rwdd2b, Rwdd3, Rwdd4a, Rxfp3, Rxra, Rxrb, Rxylt1, Rybp, Ryk, Ryr2, S100a10,
S100a11, S100a16, S100a2, S100a3, S100a4, S100a5, S100a6, S100pbp, S1pr1, S1pr2, S1pr3, Saal1, Sac3d1, Sack1a, Sack1b, Sack1d, Sack1f, Sack1g, Sack1h, Sacm1l, Sacs, Sae1, Safb, Safb2, Sall4,
Samd1, Samd10, Samd13, Samd15, Samd4, Samd5, Samd7, Samd8, Samd9l, Samhd1, Samm50, Samsn1, Samtor, Sanbr, Sap25, Sap30, Sap30bp, Sap30l, Sapcd2, Sar1a, Sar1b, Saraf, Sardh, Sarm1, Sarnp,
Sars1, Sars2, Sart1, Sart3, Sash1, Sash3, Sass6, Sat1, Satb1, Satb2, Sav1, Saxo1, Saxo2, Saxo6, Saysd1, Sbds, Sbf1, Sbf2, Sbk1, Sbk2, Sbno1, Sbno2, Sc5d, Scaf1, Scaf11,
Scaf4, Scaf8, Scai, Scamp1, Scamp2, Scamp3, Scamp4, Scamp5, Scand1, Scap, Scara3, Scara5, Scarb1, Scarb2, Scarf1, Scarf2, Scart2, Sccpdh, Scd1, Scd2, Scd4, Scfd1, Scfd2, Scg2, Scg3,
Scg5, Scgb1c1, Schip1, Scimp, Scin, Sclt1, Scly, Scmh1, Scml4, Scn1a, Scn1b, Scn2a, Scn3a, Scn3b, Scn8a, Scnm1, Scnn1g, Sco1, Sco2, Scoc, Scp2, Scpep1, Scrib, Scrn1, Scrn2,
Scrn3, Scrt1, Sct, Scube3, Scx, Scyl1, Scyl2, Scyl3, Sdad1, Sdc1, Sdc2, Sdc4, Sdcbp, Sdccag8, Sde2, Sdf2, Sdf2l1, Sdf4, Sdha, Sdhaf2, Sdhaf3, Sdhaf4, Sdhb, Sdhc, Sdhd,
Sdk1, Sdk2, Sdr42e1, Sec11a, Sec11c, Sec13, Sec14l1, Sec14l2, Sec14l5, Sec16a, Sec16b, Sec22a, Sec22b, Sec22c, Sec23a, Sec23b, Sec23ip, Sec24a, Sec24b, Sec24c, Sec24d, Sec31a, Sec31b, Sec61a1, Sec61a2,
Sec61b, Sec61bl, Sec61g, Sec62, Sec63, Secisbp2, Secisbp2l, Seh1l, Sel1l, Sel1l3, Selenof, Selenoh, Selenoi, Selenok, Selenom, Selenon, Selenoo, Selenop, Selenos, Selenot, Selenow, Sell, Selp, Selplg, Sem1,
Sema3b, Sema3c, Sema3f, Sema3g, Sema4a, Sema4b, Sema4c, Sema4d, Sema6a, Sema6b, Sema6c, Sema6d, Senp1, Senp2, Senp3, Senp5, Senp6, Senp7, Senp8, Sephs1, Sephs2, Sepsecs, Septin1, Septin10, Septin11,
Septin2, Septin3, Septin4, Septin5, Septin6, Septin7, Septin8, Septin9, Serac1, Serbp1, Serf1, Serf2, Sergef, Serhl, Serinc1, Serinc3, Serinc4, Serinc5, Serp1, Serp2, Serpina3f, Serpina3g, Serpina3i, Serpinb1a, Serpinb6a,
Serpinb6b, Serpinb6c, Serpinb9, Serpine1, Serpine2, Serpinf1, Serpinh1, Serpini1, Sertad1, Sertad2, Sertad3, Sertad4, Sertm1, Sesn1, Sesn2, Sesn3, Sestd1, Set, Setbp1, Setd1a, Setd1b, Setd2, Setd3, Setd5, Setd6,
Setd7, Setdb2, Setmar, Setx, Sez6, Sez6l2, Sf1, Sf3a1, Sf3a2, Sf3a3, Sf3b1, Sf3b2, Sf3b3, Sf3b4, Sf3b6, Sfmbt1, Sfmbt2, Sfpq, Sfr1, Sfrp2, Sfrp4, Sfswap, Sft2d1, Sft2d2, Sfxn1,
Sfxn2, Sfxn3, Sfxn4, Sfxn5, Sgca, Sgcd, Sgce, Sgf29, Sgk1, Sgk3, Sgms1, Sgo1, Sgo2, Sgo2b, Sgpl1, Sgpp1, Sgpp2, Sgsh, Sgsm2, Sgsm3, Sgta, Sgtb, Sh2b1, Sh2b2, Sh2b3
